Organism: Homo sapiens
Source: Enrichr library DisGeNET
Set type: genes associated with a disease
Resource: https://www.disgenet.org

Genes (382):
ABCB1, ACTB, ACVR1, ACVR2A, ADRB2, AFP, AKT1, AKT2, AMIGO2, ANG, AP2A1, APC, APEX1, AQP3, ARHGAP24, ARID1A, ATM, ATP4A, ATP6AP1, AXL, AZGP1, B2M, BCL2, BCL2L12, BIRC5,
BMPR1A, BMPR1B, BPNT2, BRAF, BRD2, BRD3, BRDT, BRSK1, CALM1, CALM2, CALM3, CASP7, CBLL2, CCK, CCKBR, CCN1, CCNB1, CCND1, CCNG2, CCR7, CD274, CD44, CD99, CDH17, CDK2,
CDKN1A, CDKN2A, CDX2, CEACAM3, CEACAM5, CEACAM7, CFC1, CHGA, CIAPIN1, CIP2A, CLDN4, CLIC1, CLVS1, CNMD, CNOT9, COL18A1, COLQ, CREB1, CREB3L4, CREBBP, CTNNB1, CTSE, CXCL14, CXCL8, CYLD,
CYP1A1, CYP2A6, CYP2E1, DAPK1, DCLK1, DHX58, DICER1, DOK2, DPYD, DRAIC, EBAG9, EGF, EGFR, ELF3, EPHA10, EPHA2, EPHA8, EPHB1, EPHB4, ERBB2, ERBB3, ERCC1, ERN1, ERVK-10, ERVK-18,
ERVK-19, ERVK-21, ERVK-24, ERVK-25, ERVK-7, ERVK-8, ERVK-9, ESM1, ESR1, ESR2, ETS1, ETV1, ETV4, F3, FAS, FASLG, FBXW7, FGF2, FGF7, FGF9, FGFR1, FGFR2, FLT1, FLT4, FRA16D,
GAD1, GAPLINC, GAST, GATA3, GATA4, GATA5, GBA1LP, GNAS, GNL3, GPR39, GRK6, GRP, GSTK1, GSTM1, GSTM3, GSTT1, GUCY2C, HBEGF, HDAC8, HDAC9, HIF1A, HLA-A, HLA-DQA1, HLA-DQB1, HLA-DRB1,
HMGB1, HMOX1, HNRNPA2B1, HOTAIR, HPGD, HPGDS, HRAS, HSPA4, HSPA5, HSPB1, HSPB2, HSPB3, HSPD1, IER3, IFIH1, IGF1R, IGF2, IGF2BP3, IGFBP3, IL10, IL17A, IL17F, IL17RA, IL1B, IL1RN,
IL24, IL2RA, IL6, IL6R, IMP3, ING4, INSR, IRF1, IRF2, ISG20, ISL1, ISYNA1, ITK, JAG1, JAK3, KDR, KIT, KLF4, KPNA2, KRAS, LEP, LINC01194, LOC100506248, LPA, LRBA,
LTA, MAG, MAP2K1, MAP2K2, MAP2K4, MAP3K8, MAP3K9, MAP6, MAPK14, MARK1, MCL1, MDK, MED12, MET, MGAT5, MICB, MINK1, MIR107, MIR125A, MIR133B, MIR135B, MIR15A, MIR16-1, MIR182, MIR18A,
MIR200A, MIR205, MIR23A, MIR23B, MIR27A, MIR29C, MIR31, MIR372, MIR375, MIR486-1, MIR570, MLH1, MLKL, MMP7, MMP9, MSLN, MT-CO2, MTAP, MTOR, MUC1, MUC4, MUC6, MUL1, MYC, MYEOV,
NAGLU, NAT1, NAT2, NBAS, NET1, NFKB1, NME1, NOS2, NOTCH1, NOTCH2, NQO1, NR0B2, NR4A2, NRAS, NTRK3, NUP35, PAEP, PCNA, PDC, PDGFRB, PECAM1, PGR, PHGDH, PIK3CA, PLA2G2A,
PLAGL1, PLCE1, PLCG1, PLK1, POLE, POTEF, PPARD, PPARG, PPIL3, PPP1R1B, PPP2R1A, PRKAA2, PRKD2, PRKN, PROM1, PRPF38B, PRSS3, PSCA, PSG2, PSME2, PTEN, PTGES, PTGS2, PTMA, PTMAP4,
PTPN11, PTPN6, PTPRD, RAC1, RAF1, RAN, RASSF1, RBM45, REG1A, RHOA, RIN1, ROS1, RPS6KA3, RTKN, S100A8, SCN7A, SGCB, SHH, SIK1, SIK1B, SLC12A9, SLC39A1, SLC6A2, SLC6A5, SLCO2A1,
SLCO6A1, SMAD2, SMAD4, SMUG1, SOX2, SP1, SPARC, SPARCL1, SPEG, SPPL2A, SST, SSTR3, STAT1, STAT3, STK26, STMN1, SULT1E1, TAP1, TAP2, TCEAL7, TEX14, TFAP2A, TFF1, TFF2, TGFBR2,
TIMP2, TLK2, TNF, TNFRSF10A, TNFSF10, TNFSF15, TNK2, TOP2A, TP53, TP73, TRIM25, TRIM31, TRPM7, TRRAP, TSG101, TSPAN1, TTN, TWIST1, TXNDC5, TYMS, UPK1A, VEGFA, VEGFD, VLDLR, VSIG1,
WDHD1, WEE2, WRN, WWOX, YAP1, ZDHHC2, ZEB2

Gene list: Gastric Adenocarcinoma
